# cellular response to lipid

Organism: Canis lupus familiaris
Source: Gene Ontology annotations
Aspect: biological process
Evidence codes: IEA electronic annotation

Any process that results in a change in state or activity of a cell (in terms of movement, secretion, enzyme production, gene expression, etc.) as a result of a lipid stimulus.

Genes annotated directly: involved in, IEA (58):
- A0A8I3N151
- A0A8I3N3H9
- A0A8I3P9X9
- A0A8I3PAJ1
- A0A8I3PCR6
- A0A8I3PG08
- A0A8I3S223
- A0A8I3S4M5
- LOC119864882 (olfactory receptor 51F2-like)
- LOC119864887 (olfactory receptor 51I2-like)
- LOC119864893 (olfactory receptor 56A3-like)
- LOC119864931 (olfactory receptor 51F2-like)
- LOC485259 (olfactory receptor 51B6)
- OR51A18 (olfactory receptor family 51 subfamily A member 18)
- OR51A25 (olfactory receptor family 51 subfamily A member 25)
- OR51A4 (olfactory receptor family 51 subfamily A member 4)
- OR51A6 (olfactory receptor family 51 subfamily A member 6)
- OR51A8 (olfactory receptor family 51 subfamily A member 8)
- OR51AB4 (olfactory receptor family 51 subfamily AB member 4)
- OR51AC4 (olfactory receptor family 51 subfamily AC member 4)
- OR51AI5 (olfactory receptor family 51 subfamily AI member 5)
- OR51B18 (olfactory receptor family 51 subfamily B member 18)
- OR51B4
- OR51B9 (olfactory receptor family 51 subfamily B member 9)
- OR51C1
- OR51E2 (olfactory receptor family 51 subfamily E member 2)
- OR51F1 (olfactory receptor family 51 subfamily F member 1)
- OR51G2 (olfactory receptor family 51 subfamily G member 2)
- OR51H1 (olfactory receptor family 51 subfamily H member 1)
- OR51H2 (olfactory receptor family 51 subfamily H member 2)
- OR51H5 (olfactory receptor family 51 subfamily H member 5)
- OR51K1 (olfactory receptor family 51 subfamily K member 1)
- OR51K2 (olfactory receptor family 51 subfamily K member 2)
- OR51L1 (olfactory receptor family 51 subfamily L member 1)
- OR51L4 (olfactory receptor family 51 subfamily L member 4)
- OR51L5 (olfactory receptor family 51 subfamily L member 5)
- OR51M1 (olfactory receptor family 51 subfamily M member 1)
- OR51P1 (olfactory receptor family 51 subfamily P member 1)
- OR51R1 (olfactory receptor family 51 subfamily R member 1)
- OR51S1 (olfactory receptor family 51 subfamily S member 1)
- OR51T1 (olfactory receptor family 51 subfamily T member 1)
- OR51V1B (olfactory receptor family 51 subfamily V member 1B)
- OR51V21 (olfactory receptor family 51 subfamily V member 21)
- OR52I1 (olfactory receptor family 52 subfamily I member 1)
- OR56A1 (olfactory receptor family 56 subfamily A member 1)
- OR56A1B (olfactory receptor family 56 subfamily A member 1B)
- OR56A3C (olfactory receptor family 56 subfamily A member 3C)
- OR56A3D (olfactory receptor family 56 subfamily A member 3D)
- OR56A4 (olfactory receptor family 56 subfamily A member 4)
- OR56B1 (olfactory receptor family 56 subfamily B member 1)
- OR56B2 (olfactory receptor family 56 subfamily B member 2)
- OR56B2C (olfactory receptor family 56 subfamily B member 2C)
- OR56B2D (olfactory receptor family 56 subfamily B member 2D)
- OR56B6 (olfactory receptor family 56 subfamily B member 6)
- PLCG2 (phospholipase C gamma 2)
- SYK (spleen associated tyrosine kinase)
- TFPI (tissue factor pathway inhibitor)
- TREM2 (triggering receptor expressed on myeloid cells 2)

Further genes annotated to more specific terms (197):
TNFRSF1B TLR2 CALCOCO1 CASP9 SHPK PDK3 ADAM15 NFKBIL1 PDE3A CACTIN TNIP2 AQP1 RXRA TFAP4 A0A8I3MKX3 ADCY3 CXCL10 RUVBL2 CCDC62 CD6 HAVCR2 MIMS2 PYCARD PLSCR4 ESRRA
PTK2B NKX3-1 AR ESRRB CXCL8 TRAF6 CX3CR1 PLSCR3 CD14 NFKBIZ TRIM41 CD274 SSTR2 SCGB2A2 CD80 ZFP36L1 NOD2 PHB1 ESR1 A0A8I3Q0X8 NDUFA13 PDCD1LG2 SBNO2 MIR433 WBP2
IRAK1 SPI1 OSR1 TNIP1 POU4F2 POU4F1 PADI2 CCL21 CCL28 PDCD4 NFKBIB EGFR FES KCNK10 ATM IL1A CASP7 VPS54 INSIG2 TWF2 ESRRG NR3C1 MIR224 PAQR8 CCL19
MMP8 CXCL13 DDX5 ABCB4 UBR5 IL38 JAK2 LRP6 PAF1 AHR GSK3B IRAK2 ZNF703 PPM1E SSTR5 PLAA DDX17 ANKRD1 BPI ANKRD13C ZFP36L2 MIR342 MED1 ADTRP NR1H4
TLR4 MYOD1 CD200 NUGGC SSTR1 DGAT2 MGST1 CYP27B1 ADCY5 BCL10 RXRG RELA ESR2 VDR LBP TMF1 GSK3A AKAP8 ATP1A2 LOC106557449 MALT1 FFAR2 KCNK4 PTK7 SLC5A5
CRHBP TRIP4 ABHD2 FAM107A CFTR TLR1 DGKQ NEDD4 SPHK2 XBP1 CTSG SAFB SELENOS KLF9 CTR9 ZFP36 RWDD1 PTGER4 NFKB1 CYP26B1 CD180 PCK1 DAXX CDON UCP1
IL1B MEIOSIN PTGER2 PPBP PTGDR IL36RN IL36B INSIG1 PDK4 WNT5A SMO NR3C2 NR1D1 DAB2IP PAQR7 BRINP3 GFI1 RARA ZDHHC7 GPER1 STRA8 IL36G TNIP3 CCR5 HMGB2
CCR7 BRINP2 ACOD1 PPARGC1B BRINP1 NCOA1 ADCY6 LY96 ABCA1 GPBAR1 PGR SERPINE1 UBE3A PCK2 GPLD1 IL18 RXRB ZMIZ1 ANXA1 SFRP1 CD86 MYOG

Identifier: GO:0071396
Parent terms: is a response to lipid; is a cellular response to chemical stimulus
Child terms with annotated genes: cellular response to sterol (5); cellular response to lipopolysaccharide (85); cellular response to retinoic acid (17); cellular response to vitamin D (5); cellular response to prostaglandin stimulus (10); cellular response to steroid hormone stimulus (59); cellular response to estradiol stimulus (15); cellular response to fatty acid (10); cellular response to triglyceride (1); cellular response to lipid hydroperoxide (1); cellular response to bile acid (4); cellular response to forskolin (7); cellular response to phorbol 13-acetate 12-myristate (2)
